Set: negative regulation of miRNA-mediated gene silencing
Species: Homo sapiens
Database: Harmonizome dataset GO Biological Process Annotations 2023
Description: Any process that decreases the rate, frequency, or extent of the downregulation of gene expression through the action of microRNAs (miRNAs), endogenous 21-24 nucleotide small RNAs processed from stem-loop RNA precursors (pre-miRNAs). Once incorporated into a RNA-induced silencing complex (RISC), miRNAs can downregulate gene expression by either of two posttranscriptional mechanisms: mRNA cleavage or translational repression. (Gene Ontology, GO_0060965)
Link: http://amigo.geneontology.org/amigo/term/GO_0060965
Set type: biological process
Association: gene-biological process associations from curated gene annotations
Measurement: association by literature curation

Genes (8):
DND1 ELAVL1 ELOB ELOC POU5F1 PPARG ZC3H10 ZSWIM8
